Relations of Homo sapiens RAI1 in curated interaction databases, through Pathway Commons

RAI1 interacts with APEX1 (BioGRID) [PMID 34079125]; AR (BioGRID) [PMID 28611094, 33640491]; ARF3 (BioGRID) [PMID 35271311]; ASF1A (BioGRID) [PMID 34079125]; BRD3 (BioGRID) [PMID 31753913]; CAPZB (BioGRID) [PMID 35271311]; CASP2 (IntAct/BioGRID) [PMID 21900206]; CBX1 (IntAct/BioGRID) [PMID 26496610]; CDK2AP1 (IntAct/BioGRID) [PMID 26496610]; CDKN1A (IntAct/BioGRID) [PMID 21900206]; CENPA (BioGRID) [PMID 34079125]; CHD3 (BioGRID) [PMID 28977666]; CHD4 (BioGRID) [PMID 32744500]; CSNK1A1 (BioGRID) [PMID 35271311]; DAXX (IntAct/BioGRID) [PMID 26496610]; DDIT3 (IntAct/BioGRID) [PMID 20211142]; DHX40 (BioGRID) [PMID 34079125]; DTX2 (BioGRID) [PMID 35198878]; E2F4 (BioGRID) [PMID 35253629]; ESR2 (BioGRID) [PMID 29509190]; FHIP1B (IntAct) [PMID 34882091]; GADD45A (IntAct/BioGRID) [PMID 21900206]; GATA1 (IntAct/BioGRID) [PMID 20211142]; GLI1 (IntAct/BioGRID) [PMID 20211142]; GOLGA2 (BioGRID) [PMID 34079125].
RAI1 interacts with GSK3B (IntAct/BioGRID) [PMID 21900206]; H1-0 (BioGRID) [PMID 35271311]; H2AC4 (BioGRID) [PMID 27248496]; H2AC8 (BioGRID) [PMID 27248496]; H2AZ1 (BioGRID) [PMID 33961781, 35271311]; H2BC10 (IntAct/BioGRID) [PMID 25281560, 34079125]; H2BC21 (BioGRID) [PMID 35271311]; H2BC3 (BioGRID) [PMID 27248496]; H2BC4 (IntAct/BioGRID) [PMID 25281560, 34079125]; H2BC6 (IntAct/BioGRID) [PMID 25281560, 34079125]; H2BC7 (IntAct/BioGRID) [PMID 25281560, 34079125]; H2BC8 (IntAct/BioGRID) [PMID 25281560, 34079125]; H2BC9 (IntAct/BioGRID) [PMID 30021884]; H3-3A (BioGRID) [PMID 36089195]; H3-3B (BioGRID) [PMID 36089195]; H3C1 (BioGRID) [PMID 36089195]; H3C10 (BioGRID) [PMID 36089195]; H3C11 (BioGRID) [PMID 36089195]; H3C12 (BioGRID) [PMID 36089195]; H3C2 (BioGRID) [PMID 36089195]; H3C3 (BioGRID) [PMID 36089195]; H3C4 (BioGRID) [PMID 36089195]; H3C6 (BioGRID) [PMID 36089195]; H3C7 (BioGRID) [PMID 36089195]; H3C8 (BioGRID) [PMID 36089195].
RAI1 interacts with H4C1 (BioGRID) [PMID 27248496, 30804502]; H4C11 (BioGRID) [PMID 27248496, 30804502]; H4C12 (BioGRID) [PMID 27248496, 30804502]; H4C13 (BioGRID) [PMID 27248496, 30804502]; H4C14 (BioGRID) [PMID 27248496, 30804502]; H4C15 (BioGRID) [PMID 27248496, 30804502]; H4C16 (BioGRID) [PMID 27248496, 30804502]; H4C2 (BioGRID) [PMID 27248496, 30804502]; H4C3 (BioGRID) [PMID 27248496, 30804502]; H4C4 (BioGRID) [PMID 27248496, 30804502]; H4C5 (BioGRID) [PMID 27248496, 30804502]; H4C6 (BioGRID) [PMID 27248496, 30804502]; H4C8 (BioGRID) [PMID 27248496, 30804502]; H4C9 (BioGRID) [PMID 27248496, 30804502]; HDAC1 (BioGRID) [PMID 35271311]; HDAC2 (BioGRID) [PMID 35271311]; HECW2 (BioGRID) [PMID 24163370]; HMG20A (IntAct/BioGRID) [PMID 26496610]; HMGA1 (BioGRID) [PMID 35271311]; HMGN5 (BioGRID) [PMID 35271311]; HNRNPL (BioGRID) [PMID 28611215]; KPNA4 (BioGRID) [PMID 35271311]; LMNA (BioGRID) [PMID 32344865, 34079125]; LZTR1 (IntAct/BioGRID) [PMID 20211142]; MAD2L2 (BioGRID) [PMID 30154076].
RAI1 interacts with MAML3 (IntAct/BioGRID) [PMID 20211142]; MAPK1 (BioGRID) [PMID 35271311]; MAPK8IP2 (IntAct/BioGRID) [PMID 21900206]; MAPT (IntAct) [PMID 35063084]; MYCN (BioGRID) [PMID 35013218]; NAGK (IntAct/BioGRID) [PMID 28514442, 33961781]; NR3C1 (BioGRID) [PMID 28611094, 31182584]; NUCKS1 (BioGRID) [PMID 35271311]; NUMA1 (BioGRID) [PMID 35271311]; NUP35 (BioGRID) [PMID 32344865]; NUP50 (BioGRID) [PMID 34079125]; PARP1 (BioGRID) [PMID 34079125]; PDAP1 (BioGRID) [PMID 35271311]; PIN1 (IntAct/BioGRID/HPRD) [PMID 16189514, 25416956]; POLR1G (BioGRID) [PMID 34079125]; PYHIN1 (IntAct/BioGRID) [PMID 25665578]; RBBP4 (BioGRID) [PMID 35271311]; RNF123 (BioGRID) [PMID 29676528]; RPL13 (IntAct/BioGRID) [PMID 30021884]; RPL3 (BioGRID) [PMID 33961781]; RPS6KA5 (IntAct/BioGRID) [PMID 21900206]; S100A2 (BioGRID) [PMID 33961781]; S100P (BioGRID) [PMID 33961781]; SIRT7 (BioGRID) [PMID 22586326]; SSRP1 (BioGRID) [PMID 35271311].
RAI1 interacts with TCF20 (IntAct/BioGRID) [PMID 26496610]; TERF2IP (BioGRID) [PMID 34079125]; TESC (IntAct/BioGRID/HPRD) [PMID 16189514]; TET2 (BioGRID) [PMID 30404004]; TOP1 (BioGRID) [PMID 35271311]; TOP3B (BioGRID) [PMID 35748872]; TOPBP1 (BioGRID) [PMID 17913746]; TRIM68 (BioGRID) [PMID 33961781]; TTR (IntAct/BioGRID) [PMID 21900206]; VIRMA (BioGRID) [PMID 29507755]; VRK1 (BioGRID) [PMID 35271311]; ZNF330 (BioGRID) [PMID 34079125]; ZNF496 (IntAct/BioGRID) [PMID 20211142]; ZRANB1 (BioGRID) [PMID 35944360].